GO term: intracellular nitric oxide homeostasis
Species: Homo sapiens
Database: Gene Ontology annotations
Description: A homeostatic process involved in the maintenance of a steady state level of nitric oxide within a cell.
Identifier: GO:0033484
Synonyms: cellular nitric oxide homeostasis
Parent terms: is a intracellular chemical homeostasis
Child terms with annotated genes: nitric oxide storage (1)
Aspect: biological process
Evidence codes: IEA electronic annotation; ISS sequence or structural similarity

Genes annotated directly (2):
- ADNP (activity dependent neuroprotector homeobox): involved in, IEA
- CAV1 (caveolin 1): involved in, ISS

Further genes annotated to more specific terms (1):
GSTP1
